cotranslational protein targeting to membrane
Gallus gallus, Gene Ontology annotations

The targeting of proteins to a membrane that occurs during translation. The transport of most secretory proteins, particularly those with more than 100 amino acids, into the endoplasmic reticulum lumen occurs in this manner, as does the import of some proteins into mitochondria.

Identifier: GO:0006613
Synonyms: cotranslational membrane targeting; cotranslational protein membrane targeting; cotranslational protein-membrane targeting
Parent terms: is a protein targeting to membrane
Child terms with annotated genes: SRP-dependent cotranslational protein targeting to membrane (14)
Aspect: biological process
Evidence codes: IEA electronic annotation

Genes annotated directly (1):
- SEC61A1 (Sec61 translocon alpha 1 subunit): involved in, IEA

Further genes annotated to more specific terms (13):
- ATG10 (autophagy related 10)
- RN7SL1 (RNA, 7SL, cytoplasmic 1)
- SEC61A2 (Sec61 translocon alpha 2 subunit)
- SEC63 (SEC63 homolog, protein translocation regulator)
- SRP14 (signal recognition particle 14)
- SRP19 (signal recognition particle 19)
- SRP54 (signal recognition particle 54)
- SRP68 (signal recognition particle 68)
- SRP72 (signal recognition particle 72)
- SRP9 (signal recognition particle 9)
- SRPRA (SRP receptor alpha subunit)
- SSR3 (signal sequence receptor subunit 3)
- TRAM1L1 (translocation associated membrane protein 1-like 1)
